microRNA set: Vincristine
Species: Homo sapiens
Database: miEAA, SM2miR mature

microRNAs (3):
hsa-miR-93-5p, hsa-miR-210-3p, hsa-miR-494-3p
